Organism: Mus musculus
Source: miEAA, GO Annotations indirect mature

microRNAs (19):
- mmu-miR-466i-5p
- mmu-miR-466d-5p
- mmu-miR-343
- mmu-miR-466k
- mmu-miR-297a-5p
- mmu-miR-466e-5p
- mmu-miR-379-5p
- mmu-miR-466l-5p
- mmu-miR-1193-5p
- mmu-miR-1187
- mmu-miR-1198-5p
- mmu-miR-124-3p
- mmu-miR-511-3p
- mmu-miR-30e-5p
- mmu-miR-297c-5p
- mmu-miR-297b-5p
- mmu-miR-466p-5p
- mmu-miR-223-3p
- mmu-miR-466a-5p

microRNA set: channel regulator activity (GO:0016247)
